Organism: Homo sapiens
Source: Rat Genome Database disease ontology annotations
Evidence codes: EXP inferred from experiment; IAGP association of genotype and phenotype

Genes annotated directly (4):
- AKT3 (AKT serine/threonine kinase 3): EXP from CTD PMID:22729224
- CCND2 (cyclin D2): EXP from CTD PMID:24705253
- PIK3CA (phosphatidylinositol-4,5-bisphosphate 3-kinase catalytic subunit alpha): EXP from CTD PMID:22729224
- PIK3R2 (phosphoinositide-3-kinase regulatory subunit 2): EXP from CTD PMID:22729224; IAGP from ClinVar PMID:16199547; IAGP from ClinVar PMID:17576681; 2 more

Further genes annotated to more specific terms (1):
- ZEB2 (zinc finger E-box binding homeobox 2)

Disease: Megalencephaly-Polymicrogyria-Polydactyly-Hydrocephalus Syndrome
Identifier: DOID:9002403
Synonyms: Megalencephaly, Mega Corpus Callosum, And Complete Lack Of Motor Development; Megalencephaly, Polymicrogyria, Mega Corpus Callosum Syndrome; megalencephaly-polymicrogyria-postaxial polydactyly-hydrocephalus syndrome; Meg-Pmg-Megacc Syndrome; MPPH
Parent terms: is a complex cortical dysplasia with other brain malformations; is a hydrocephalus; is a polydactyly; is a syndrome
Child terms with annotated genes: Megalencephaly-Polymicrogyria-Polydactyly-Hydrocephalus Syndrome 2 (1); Megalencephaly-Polymicrogyria-Polydactyly-Hydrocephalus Syndrome 3 (1); Megalencephaly-Polymicrogyria-Polydactyly-Hydrocephalus Syndrome 1 (2)
